Organism: Aspergillus nidulans FGSC A4
Source: Gene Ontology annotations
Aspect: biological process
Evidence codes: IEA electronic annotation

Genes annotated directly: involved in, IEA (6):
- ANIA_00385
- ANIA_04323
- ANIA_05957
- ANIA_07876
- ANIA_07878 (uncharacterized protein)
- ANIA_08511 (uncharacterized protein)

Further genes annotated to more specific terms (28):
ANIA_10797, ANIA_08559, ANIA_03591, ANIA_07632, ANIA_04688, ANIA_04956, ANIA_05273, leu2A, echA, ANIA_03830, ANIA_00840, ANIA_03239, ANIA_04430, ANIA_06844, ilv3B, luA, ANIA_00593, ilv3, ANIA_09131, ANIA_10808, ilv3C, ANIA_02526, ANIA_04690, ANIA_07358, ANIA_01726,
ANIA_10665, ANIA_04687, ANIA_02793

GO term: branched-chain amino acid metabolic process
The chemical reactions and pathways involving amino acids containing a branched carbon skeleton, comprising isoleucine, leucine and valine.
Identifier: GO:0009081
Synonyms: branched chain family amino acid metabolism
Parent terms: is a amino acid metabolic process; is a carboxylic acid metabolic process
Child terms with annotated genes: L-leucine metabolic process (13); branched-chain amino acid biosynthetic process (16); branched-chain amino acid catabolic process (18)
